# Hemogenic endothelial cell, Embryonic brain

Organism: Mus musculus
Source: CellMarker 2.0
Tissue: Embryonic brain
Condition: normal

Marker genes (3):
- Prom1 (prominin 1): experiment (PMID 34197725)
- Procr (protein C receptor, endothelial): experiment (PMID 34197725)
- Cd44 (CD44 antigen): experiment (PMID 34197725)

Papers: De novo generation of macrophage from placenta-derived hemogenic endothelium. Developmental cell 2021 (PMID 34197725)
